Organism: Caenorhabditis elegans
Source: WormEnrichr library Coexpression Predicted GO Biological Process 2018
Set type: genes predicted for the term from their co-expression with genes already linked to it

Genes (193):
rgl-1 soc-2 dlk-1 sea-2 plc-1 dcp-66 pmk-3 afd-1 let-805 nhx-4 jph-1 zip-9 tlp-1 egl-8 hlb-1 vab-10 rho-1 sor-1 deb-1 egl-19 lin-1 egl-44 lin-14 dgn-1 mak-2
puf-9 let-653 bar-1 chd-3 unc-115 dpy-23 ajm-1 syd-2 toca-1 ced-11 atg-2 lam-1 rpm-1 ten-1 magi-1 let-756 mlk-1 dpy-27 cnnm-1 eps-8 lrch-1 unc-5 unc-73 vab-19 myrf-2
nipi-3 syg-2 gsk-3 sup-37 ceh-6 B0198.3 hlh-30 dpy-22 apa-2 ttx-1 snf-1 elks-1 C24A8.6 tag-196 iff-2 dys-1 vab-3 set-16 unc-83 pry-1 ftt-2 shn-1 plx-1 crb-1 egl-10
zfp-1 alg-1 sax-3 lam-2 yap-1 tax-6 gck-4 ZC190.4 sma-9 ldb-1 ptrn-1 jac-1 unc-34 mig-15 eef-1A.2 gpb-1 sek-1 spc-1 unc-53 piki-1 dlg-1 lgl-1 jmjd-3.1 ebax-1 dyc-1
cst-1 cbp-1 dsh-1 epi-1 hda-4 tpa-1 olrn-1 daf-3 mig-10 frm-2 nhr-25 elt-3 grdn-1 unc-70 lrp-2 mec-8 syg-1 lin-59 dep-1 sup-12 rbc-1 sem-4 zag-1 let-19 coh-1
ist-1 F43B10.1 lin-17 acy-3 pha-4 sca-1 unc-33 mrp-1 nsy-1 klc-2 unc-84 exc-7 unc-44 C17H11.6 cdh-3 C14B9.2 madd-2 sup-26 blmp-1 epg-7 vhp-1 camt-1 ceh-20 egl-30 unc-68
mig-6 ver-3 aex-3 hif-1 let-526 daf-19 lrk-1 zoo-1 asd-2 atgp-1 egl-15 vav-1 aat-3 let-4 tln-1 frm-3 slo-1 cst-2 stau-1 tsp-14 pxn-2 pdi-2 unc-82 siah-1 ptp-3
let-413 gid-2 tank-1 pkn-1 F54D1.6 kin-29 etr-1 sec-16A.2 nlg-1 peb-1 gap-2 sqst-1 zfh-2 tub-2 plx-2 gex-2 kin-20 unc-112

Gene list: regulation of cell size (GO:0008361)
